Panic Disorder
Homo sapiens, miEAA, HMDD precursor

microRNAs (5):
hsa-mir-491 hsa-mir-148a hsa-mir-138-2 hsa-mir-488 hsa-mir-22
